# OLIG2 (oligodendrocyte transcription factor 2)

Organism: Homo sapiens
Source: ChEA3 tissue library, all tissues
Content: genes co-expressed with the factor in samples of this tissue

Co-expressed genes (300):
SOX8 OLIG1 COL20A1 C1QL1 BCAN SMOC1 GHRH AC079150.2 PCDHGC3 CSPG5 KCNJ10 SCD5 ADCYAP1R1 GFAP FAM181B MTSS2 TNR LRIG1 CADM4 PMP2 LHFPL3 THRA AQP4 APC2 GPRC5B
BAALC ZCCHC24 DCLK2 PLXNB3 DAAM2 NDRG2 PLEKHB1 KCNIP3 GRIK3 GADD45G TTYH2 GPR37L1 SLC22A17 GALNT13 ATP1B2 TNK2 MAPK8IP1 NCAN CLIP2 ETV1 ZDHHC22 TSC22D4 GABBR1 TMEM100 ACAP3
DDR1 VIPR2 NLGN2 LRP4 GLUD1P6 GLUD1P2 NKAIN4 B3GAT1 NRXN2 MLC1 CRYAB FAM168A GPR17 METRN SHD QKI SPARCL1 CERS1 IDSP1 ABAT SYT11 GPM6B EPN2 NFIX GDF1
ATP1A2 CTNND2 PCDHGB2 HES6 SLAIN1 HIP1R RASL10A RP11-100G15.7 PAQR6 ARNT2 ELFN2 ARHGEF4 CDH20 CLIP3 CADM2 NLGN3 IL17D MEGF11 COLGALT2 FXYD6 CACNG7 PDGFRA PSD2 ADGRB1 TAFA5
DSCAML1 RGMA ETNPPL CHADL PLP1 ASIC1 FGF1 CNP HRH3 DLL3 NEU4 TRIM9 S100B HIPK2 OLFM2 ABCA2 SLC6A1 SMIM45 MBP SLC25A23 SIRT2 FMNL2 RAP2A ZNF488 APBA2
FEZF2 SDC3 MOG SEZ6L HAPLN2 SLC25A18 MMD2 ZBTB47 WSCD1 KCNQ2 RAPGEF4 SHC2 SEPTIN8 RTKN MAG PDZD4 SMARCD3 SPRN ADCY8 AGPAT4 GNAO1 SLC1A2 PHLPP1 AHCYL1 ADGRB2
DTNA ASPNAT PCDHGB7 BRSK1 ADAM22 NCAM1 PCDH15 NACC2 DLGAP1 ATN1 GDI1 KCND2 CDKN1C VXN CARNS1 INSYN1 ADGRG1 LRRC4B APOE RALGDS RAB31 PRR18 RASSF4 GLUD1 ATOH8
TMEM235 ITM2C FYN RND2 TPPP LMTK1 FAM131B CKB PHYHIPL PLA2G4B EFS KCNJ9 MVB12B SCAMP5 FEZ1 SHC3 CACNG4 RP11-384C12.1 ENHO FAM222A HCN2 GSX2 DGCR2 MAPK11 POU3F3
RP11-157G21.2 SOX2 NRCAM CDK18 MAPT MTURN BRINP2 PCSK1N MAPK4 GTF2IP4 DENND5A CADPS2 ADORA1 APLP1 GRID1 BTBD2 LUZP2 PLEKHH1 CDC42EP4 SEPTIN4 SNN LGI3 DIPK1C DBNDD2 RPS3AP42
TTYH1 CORO2B PTGDS CASKIN1 ERMN LSAMP ARL8A DNAJB2 KLHDC8A ZNF853 MARCKSL1 TMEM132E SHISA7 DSCAM TSPAN7 CNTN1 PAQR8 PSD KIF1A MTMR10 TBKBP1 CDK2AP1 TRIL GPSM1 JPH3
MYT1 SLC1A3 PTPRZ1 ANO8 RP11-778J16.2 ATP6V0E2 LHFPL4 FAIM2 SOX6 BCR B4GALNT4 SLC4A4 PIK3R1 TMOD2 MAP1A PID1 WBP2 RUNDC3A HTRA1 LMTK3 CASTOR3P INSM1 EBF4 TMEM151A VSTM2B
TUBB4A RP11-347J14.4 ITPK1 C14orf132 RTP5 FTLP6 MOBP SLIT1 FA2H SFXN5 EFHD1 RNF112 CPNE2 CIRBP TSPAN11 BRSK2 RHOB STMN3 SLC35E2A HIP1 GAREM2 MAP2 RHBDL3 PODXL2 WASF3
